PAK3 (p21 (RAC1) activated kinase 3)
Homo sapiens, PTMsigDB

Category: kinase substrate sites from in vitro kinase-to-phosphosite screens

Substrates and sites (127):
- H2BC13 (H2B clustered histone 13): S37
- PPP1R12A (protein phosphatase 1 regulatory subunit 12A): S853; T641
- UBAP2L (ubiquitin associated protein 2 like): S349; S353
- HSPD1 (heat shock protein family D (Hsp60) member 1): S67; T61
- ANXA1 (annexin A1): S170
- CAST (calpastatin): S449; S494
- PRDX3 (peroxiredoxin 3): S181
- PSAT1 (phosphoserine aminotransferase 1): S344
- ACACA (acetyl-CoA carboxylase alpha): S1762; S1766
- CLTC (clathrin heavy chain): S751
- NUP214 (nucleoporin 214): S781
- CAPNS1 (calpain small subunit 1): S88
- PRKDC (protein kinase, DNA-activated, catalytic subunit): S2955
- CAT (catalase): S515; T511
- PLIN3 (perilipin 3): S163
- TPR (translocated promoter region, nuclear basket protein): S135
- PA2G4 (proliferation-associated 2G4): S335
- PAK3 (p21 (RAC1) activated kinase 3): S205; S139
- FAM120A (family with sequence similarity 120 member A): S944
- PPFIA1 (PPFI scaffold protein A1): S666; T572
- DNM1L (dynamin 1L): S44
- HSPA9 (heat shock protein family A (Hsp70) member 9): S148
- VHL (von Hippel-Lindau tumor suppressor): S19
- BCLAF1 (BCL2 associated transcription factor 1): S317; S318
- FKBP15 (FKBP prolyl isomerase family member 15): S1152
- TMPO (thymopoietin): S159
- STAT1 (signal transducer and activator of transcription 1): S2
- CSDE1 (cold shock domain containing E1): S584
- BORCS7 (BLOC-1 related complex subunit 7): S45
- IMPDH2 (inosine monophosphate dehydrogenase 2): S505
- SQSTM1 (sequestosome 1): S24
- SF3A2 (splicing factor 3a subunit 2): S153
- NIBAN2 (niban apoptosis regulator 2): S611
- DFFA (DNA fragmentation factor subunit alpha): S37
- EIF1 (eukaryotic translation initiation factor 1): T43
- PLPBP (pyridoxal phosphate binding protein): S244
- LRRFIP2 (LRR binding FLII interacting protein 2): S18
- NPM1 (nucleophosmin 1): T250
- SND1 (staphylococcal nuclease and tudor domain containing 1): S150
- ZRANB2 (zinc finger RANBP2-type containing 2): S310
- GANAB (glucosidase II alpha subunit): S916
- STAT3 (signal transducer and activator of transcription 3): S691
- EIF2A (eukaryotic translation initiation factor 2A): S499
- DCTPP1 (dCTP pyrophosphatase 1): S24
- LMNA (lamin A/C): S282; S437
- ACLY (ATP citrate lyase): S656
- PHACTR4 (phosphatase and actin regulator 4): S101
- CKB (creatine kinase B): S128
- FLNA (filamin A): S1522; S2144; S2150
- HDGFL2 (HDGF like 2): S395
- CNOT12 (CCR4-NOT transcription complex subunit 12): S983
- CTTN (cortactin): S11; S322
- KLC2 (kinesin light chain 2): S351
- RPL5 (ribosomal protein L5): S230
- NUDCD1 (NudC domain containing 1): S373
- CNN3 (calponin 3): S213
- HNRNPK (heterogeneous nuclear ribonucleoprotein K): S393
- SRRT (serrate, RNA effector molecule): S385
- ARFGAP2 (ARF GTPase activating protein 2): S131
- MCM6 (minichromosome maintenance complex component 6): S271
- CDC42EP1 (CDC42 effector protein 1): S343
- XRCC6 (X-ray repair cross complementing 6): S6
- RPL18 (ribosomal protein L18): S140
- PCNA (proliferating cell nuclear antigen): S152
- HSPA5 (heat shock protein family A (Hsp70) member 5): S632
- RPL27 (ribosomal protein L27): S39
- ILF3 (interleukin enhancer binding factor 3): S46
- ANXA5 (annexin A5): T8
- NSFL1C (NSFL1 cofactor): T73
- RPRD2 (regulation of nuclear pre-mRNA domain containing 2): S1032
- MKI67 (marker of proliferation Ki-67): S299
- RPL4 (ribosomal protein L4): S55
- CHLSN (cholesin): S97
- TARS1 (threonyl-tRNA synthetase 1): S702
- AKAP13 (A-kinase anchoring protein 13): S2547
- DDX3X (DEAD-box helicase 3 X-linked): S594
- RBM39 (RNA binding motif protein 39): S314
- CALD1 (caldesmon 1): S12; S17
- RBM3 (RNA binding motif protein 3): S147
- GYS1 (glycogen synthase 1): S646
- IRF2BP2 (interferon regulatory factor 2 binding protein 2): S457
- MCM2 (minichromosome maintenance complex component 2): S229
- SRPRB (SRP receptor subunit beta): S257
- SRSF3 (serine and arginine rich splicing factor 3): S5
- EIF4B (eukaryotic translation initiation factor 4B): S359; T205
- G3BP1 (G3BP stress granule assembly factor 1): S67
- HNRNPA3 (heterogeneous nuclear ribonucleoprotein A3): S334
- KRT18 (keratin 18): S93; S305
- RUVBL2 (RuvB like AAA ATPase 2): S431
- RPS28 (ribosomal protein S28): S41
- CARHSP1 (calcium regulated heat stable protein 1): S52; S58
- PAK2 (p21 (RAC1) activated kinase 2): S197
- PGK1 (phosphoglycerate kinase 1): S87
- EIF3B (eukaryotic translation initiation factor 3 subunit B): S185
- CDKN2C (cyclin dependent kinase inhibitor 2C): S154
- MAGED2 (MAGE family member D2): S246
- EEF1D (eukaryotic translation elongation factor 1 delta): S40; T125
- HMGB1 (high mobility group box 1): S15
- PRDX2 (peroxiredoxin 2): S112
- GSPT1 (G1 to S phase transition 1): S62
- FAM114A2 (family with sequence similarity 114 member A2): S209
- RPL27A (ribosomal protein L27a): S106
- OFD1 (OFD1 centriole and centriolar satellite protein): S859
- A0A2R8YCW1: S579
- ATP6V1G1 (ATPase H+ transporting V1 subunit G1): S68
- NUCB1 (nucleobindin 1): S369
- JPT2 (Jupiter microtubule associated homolog 2): S45
- ATP5F1A (ATP synthase F1 subunit alpha): S162; S76
- RRBP1 (ribosome binding protein 1): S659
- EDC4 (enhancer of mRNA decapping 4): S967
- COA6 (cytochrome c oxidase assembly factor 6): S39
- SPAG9 (sperm associated antigen 9): S1174
- EEF2 (eukaryotic translation elongation factor 2): S38
- PGAM1 (phosphoglycerate mutase 1): S118
- CASC3 (CASC3 exon junction complex subunit): S10
- NSF (N-ethylmaleimide sensitive factor, vesicle fusing ATPase): S207
- TKFC (triokinase and FMN cyclase): S545
- LDHB (lactate dehydrogenase B): S238
- LUZP1 (leucine zipper protein 1): S957; T958
- EIF3H (eukaryotic translation initiation factor 3 subunit H): S290
- RPL31 (ribosomal protein L31): T119
- CNBP (CCHC-type zinc finger nucleic acid binding protein): S114
- RPL26 (ribosomal protein L26): S23
- HSPA8 (heat shock protein family A (Hsp70) member 8): S113
- HNRNPA2B1 (heterogeneous nuclear ribonucleoprotein A2/B1): S198
- SEPHS1 (selenophosphate synthetase 1): S6
- EIF4A1 (eukaryotic translation initiation factor 4A1): S300
